# increased susceptibility to atherosclerosis

Organism: Mus musculus (genes given as human orthologs)
Source: Harmonizome dataset MPO Gene-Phenotype Associations
Set type: phenotype
Association: gene-phenotype associations from phenotyping studies of knockout mice
Measurement: association by various assays depending on phenotype

more likely than normal to develop thickening and loss of elasticity of arterial walls, involving lipid deposition and thickening of intimal layers within arteries (Mammalian Phenotype Ontology, MP_0005339)

Genes (9):
- APOE (apolipoprotein E)
- HPS1 (HPS1 biogenesis of lysosomal organelles complex 3 subunit 1)
- KLF15 (KLF transcription factor 15)
- LDLR (low density lipoprotein receptor)
- PON1 (paraoxonase 1)
- PON2 (paraoxonase 2)
- RORA (RAR related orphan receptor A)
- SCARB1 (scavenger receptor class B member 1)
- TNFSF4 (TNF superfamily member 4)

Link: http://www.informatics.jax.org/searches/Phat.cgi?id=MP:0005339
